right atrial isomerism
Homo sapiens, DISEASES (Jensen lab), knowledge channel; confidence from 1 to 5

A visceral heterotaxy that is characterized by complete atrioventricular septal defect with a common atrium and univentricular AV connection, total anomalous pulmonary drainage, and transposition or malposition of the great arteries and that has material basis in homozygous mutation in the GDF1 gene on chromosome 19p12.

Identifier: DOID:0060856
Synonyms: Ivemark syndrome; right atrial isomerisms; right atrial isomerism with asplenia
Parent terms: is a visceral heterotaxy; is a autosomal recessive disease

Genes annotated directly: confidence 5, MedlinePlus (20):
- CITED2 (Cbp/p300 interacting transactivator with ED-rich tail 2)
- CFAP53 (cilia and flagella associated protein 53)
- GATA4 (GATA binding protein 4)
- MMP21 (matrix metallopeptidase 21)
- DNAH5 (dynein axonemal heavy chain 5)
- DNAH11 (dynein axonemal heavy chain 11)
- ACVR2B (activin A receptor type 2B)
- DNAI1 (dynein axonemal intermediate chain 1)
- SMAD2 (SMAD family member 2)
- CRELD1 (CRELD disulfide isomerase 1)
- LEFTY2 (left-right determination factor 2)
- SESN1 (sestrin 1)
- CFC1 (cryptic, EGF-CFC family member 1)
- ZIC3 (Zic family zinc finger 3)
- GDF1 (growth differentiation factor 1)
- NAT10 (N-acetyltransferase 10)
- SHROOM3 (shroom family member 3)
- FOXH1 (forkhead box H1)
- NODAL (nodal growth differentiation factor)
- NKX2-5 (NK2 homeobox 5)
